Organism: Mus musculus
Source: miEAA, GO Annotations indirect mature

microRNAs (137):
- mmu-let-7b-5p
- mmu-miR-106a-5p
- mmu-miR-106b-5p
- mmu-miR-1187
- mmu-miR-1192
- mmu-miR-1195
- mmu-miR-1197-3p
- mmu-miR-1198-5p
- mmu-miR-1199-5p
- mmu-miR-122-5p
- mmu-miR-1264-3p
- mmu-miR-129-1-3p
- mmu-miR-129-2-3p
- mmu-miR-129-5p
- mmu-miR-1306-5p
- mmu-miR-136-5p
- mmu-miR-149-5p
- mmu-miR-153-3p
- mmu-miR-15a-5p
- mmu-miR-17-5p
- mmu-miR-181a-5p
- mmu-miR-185-5p
- mmu-miR-186-5p
- mmu-miR-188-5p
- mmu-miR-1892
- mmu-miR-1894-3p
- mmu-miR-1896
- mmu-miR-1897-5p
- mmu-miR-190a-5p
- mmu-miR-1942
- mmu-miR-1943-5p
- mmu-miR-1971
- mmu-miR-1981-5p
- mmu-miR-19b-3p
- mmu-miR-203-3p
- mmu-miR-20a-5p
- mmu-miR-20b-5p
- mmu-miR-2136
- mmu-miR-218-5p
- mmu-miR-223-3p
- mmu-miR-24-3p
- mmu-miR-26a-5p
- mmu-miR-290a-5p
- mmu-miR-292a-5p
- mmu-miR-297a-5p
- mmu-miR-297b-3p
- mmu-miR-297b-5p
- mmu-miR-297c-5p
- mmu-miR-298-5p
- mmu-miR-301b-3p
- mmu-miR-3064-5p
- mmu-miR-3065-5p
- mmu-miR-3071-5p
- mmu-miR-3078-5p
- mmu-miR-3083-5p
- mmu-miR-3085-3p
- mmu-miR-3087-3p
- mmu-miR-3089-5p
- mmu-miR-3097-5p
- mmu-miR-3098-3p
- mmu-miR-30e-5p
- mmu-miR-3110-5p
- mmu-miR-324-3p
- mmu-miR-329-3p
- mmu-miR-335-3p
- mmu-miR-340-5p
- mmu-miR-344d-3p
- mmu-miR-344e-3p
- mmu-miR-3470b
- mmu-miR-3473a
- mmu-miR-3473b
- mmu-miR-3473d
- mmu-miR-34b-5p
- mmu-miR-362-3p
- mmu-miR-378a-3p
- mmu-miR-381-3p
- mmu-miR-3969
- mmu-miR-410-3p
- mmu-miR-425-5p
- mmu-miR-451a
- mmu-miR-466a-3p
- mmu-miR-466a-5p
- mmu-miR-466d-3p
- mmu-miR-466d-5p
- mmu-miR-466e-3p
- mmu-miR-466e-5p
- mmu-miR-466f-3p
- mmu-miR-466i-3p
- mmu-miR-466i-5p
- mmu-miR-466k
- mmu-miR-466l-5p
- mmu-miR-466m-3p
- mmu-miR-466n-3p
- mmu-miR-466o-3p
- mmu-miR-466p-5p
- mmu-miR-466q
- mmu-miR-467f
- mmu-miR-467g
- mmu-miR-490-3p
- mmu-miR-495-3p
- mmu-miR-5101
- mmu-miR-5104
- mmu-miR-511-3p
- mmu-miR-5116
- mmu-miR-5120
- mmu-miR-5125
- mmu-miR-5126
- mmu-miR-5135
- mmu-miR-539-3p
- mmu-miR-541-5p
- mmu-miR-568
- mmu-miR-590-3p
- mmu-miR-664-3p
- mmu-miR-669a-5p
- mmu-miR-669c-3p
- mmu-miR-669d-5p
- mmu-miR-669f-3p
- mmu-miR-669f-5p
- mmu-miR-669l-5p
- mmu-miR-669m-3p
- mmu-miR-669p-5p
- mmu-miR-671-5p
- mmu-miR-674-5p
- mmu-miR-683
- mmu-miR-703
- mmu-miR-709
- mmu-miR-712-5p
- mmu-miR-742-3p
- mmu-miR-764-5p
- mmu-miR-7b-5p
- mmu-miR-8103
- mmu-miR-876-5p
- mmu-miR-882
- mmu-miR-883b-5p
- mmu-miR-9-3p
- mmu-miR-9-5p
- mmu-miR-93-5p

microRNA set: sodium ion transport (GO:0006814)
